TOPORS (TOP1 binding arginine/serine rich protein, E3 ubiquitin ligase)
Homo sapiens, ChEA3 tissue library, heart

Content: genes co-expressed with the factor in samples of this tissue

Co-expressed genes (300):
SLC30A6 ARID4B PDCL AASDH KLHL9 ZBTB24 DDX52 MTMR2 WDR43 PWWP2A UBA6 NOC3L CD2AP PRPF40A ATMIN ERI1 MAN1A2 ZMYM1 TLK1 CLTC EXOC5 VPS4B CRNKL1 WAPL NAA35
CWC22 TNPO1 PPIL4 SRBD1 TMTC3 RPS6KC1 TMX1 ZNF616 HAUS6 ARL13B YES1 GPATCH2 BAG4 PALS1 XRN2 NBN RPGRIP1L GMCL1 TAF1B WDR5B ALG6 SMC6 NCBP1 APAF1 RNGTT
FBXO45 ZNF281 WDR36 SUZ12 BAG5 TRIM37 GXYLT1 TMED8 THUMPD1 LIN54 TOPBP1 RARS1 DBR1 EXOSC3 TLK2 BTBD7 TAF2 TMEM184C MSH3 SRFBP1 ZNF623 PIK3C3 ZNF836 ZBTB6 KLHL20
ETAA1 FBXO33 DDX20 GMFB VIRMA PRKCI PHF20 NEDD1 WWC2 SRPK2 ZBTB33 SKIL LMBR1 DDX18 MAPK8 OSBPL8 NUDCD1 SEC24A WDR75 SCYL3 ATF2 TMEM33 RBM27 SSR1 VEZT
SLC25A24 C1GALT1 PPP4R3A ZNF614 GFPT1 AHCTF1 AGPS AP3B1 ADAM10 BBS7 RAD54B GPD2 ZKSCAN5 FBXO22 CSNK1G3 SRPK1 AKAP10 TPP2 CNOT7 ACTR8 ZNHIT6 BBX SOCS4 KIAA1586 SENP5
METTL8 TENT4B MAP3K7 ATG5 TMEM39A GPATCH11 LIN7C TTC3 SMARCAD1 BLOC1S5 POFUT3 SKIC3 DCAF13 SDAD1 GSKIP PHAX SLC71A1 ZW10 ZNF215 MIS18BP1 RAD18 GNAI1 DCAF17 ICE1 SLX4IP
ZUP1 CLINT1 RPAP3 UBXN7 YIPF6 INTS2 ABHD17B RP11-382A20.3 AGFG1 YME1L1 SRGAP2C PSMD5 SPTY2D1 PGM2 POP1 CSTF1 SUV39H2 GPR180 SACM1L UTP14C WDR48 CEP162 ZFYVE9 ZNF451 ZC3H15
GSTCD RSF1 CACUL1 UHRF2 LDAH RAP2A RSPRY1 ZNF35 SMAD5 BLTP3B SELENOI TAF5 CAAP1 GPALPP1 LARS1 PIGN PRRC1 CEPT1 ENAH ZMYM4 MED23 RNF170 PDZD8 RALGPS2 GNAQ
NOL8 RBAK VANGL1 PRMT9 IREB2 MANEA SLC30A7 ZNF180 URI1 SPRED1 TRNT1 RBBP5 GALNT4 ZCCHC7 KRABD5 SEC23IP GEN1 PIGM TRIM5 KRIT1 PSMD1 ZWILCH ERI2 ARL6IP6 NUP50
ZNF107 TNKS C10orf88 PGBD1 VMA21 NUP58 ABRAXAS2 HMGXB4 CMTR2 RBBP9 VPS54 ASCC3 BUB3 SLC35B4 CDC27 RBPJ GTF3C3 CCNT2 ADAT2 WDR35 SUDS3 RAB33B ATP11C GTF2H3 ICE2
ZFP82 ARFIP1 USP8 ZNF518B ARFGEF1 INTS13 SREK1IP1 ARL6 NXT2 LRP6 ANGEL2 PUS3 GDI2 ZNF195 PDS5B TTC17 GPBP1 TBC1D12 TGFBR1 ZNF627 AEBP2 WDCP COPB1 RNF168 RLIG1
LARP1B ODR4 APPBP2 ARL6IP1 ZNF551 RSBN1 MIA3 PAQR3 DDX31 RNF111 RCN2 CEP170 ESF1 MSL2 LRRC40 ZBTB1 MAK16 TTC27 ABI1 STYX PRPF39 SPART DCAF10 BRCC3 ZFR
